regulation of organic acid transport
Rattus norvegicus, Gene Ontology annotations

Any process that modulates the frequency, rate or extent of the directed movement of organic acids into, out of or within a cell, or between cells, by means of some agent such as a transporter or pore.

Identifier: GO:0032890
Parent terms: is a regulation of transport
Regulates: regulates organic acid transport
Child terms with annotated genes: regulation of L-glutamate import across plasma membrane (9); regulation of glutamate secretion (33); regulation of gamma-aminobutyric acid secretion (13); negative regulation of organic acid transport (30); positive regulation of organic acid transport (62); regulation of proline transport (3); regulation of bile acid secretion (5); regulation of glycine import across plasma membrane (3); regulation of proline import across plasma membrane (2); regulation of aspartate secretion (2); regulation of L-lysine import across plasma membrane (1); regulation of L-leucine import across plasma membrane (3); regulation of L-arginine import across plasma membrane (3); regulation of fatty acid transport (40); regulation of glutamine transport (2)
Aspect: biological process
Evidence codes: IEA electronic annotation

Genes annotated directly (1):
- Il1b (interleukin 1 beta): involved in, IEA

Further genes annotated to more specific terms (101):
- Il1rn (interleukin 1 receptor antagonist)
- Slc43a1 (solute carrier family 43 member 1)
- Sv2a (synaptic vesicle glycoprotein 2a)
- Pla2g10 (phospholipase A2, group X)
- Il1a (interleukin 1 alpha)
- Tnf (tumor necrosis factor)
- Map2k6 (mitogen-activated protein kinase kinase 6)
- Adora1 (adenosine A1 receptor)
- Arhgef11 (Rho guanine nucleotide exchange factor 11)
- Rgs4 (regulator of G-protein signaling 4)
- Arg2 (arginase 2)
- Acsl4 (acyl-CoA synthetase long-chain family member 4)
- Slc6a1 (solute carrier family 6 member 1)
- Hrh2 (histamine receptor H 2)
- Prkg1 (protein kinase cGMP-dependent 1)
- Lep (leptin)
- Mir33 (microRNA 33)
- Akt1 (AKT serine/threonine kinase 1)
- Ntsr1 (neurotensin receptor 1)
- Kmo (kynurenine 3-monooxygenase)
- Hrh3 (histamine receptor H3)
- Ces1d (carboxylesterase 1D)
- Slc38a3 (solute carrier family 38, member 3)
- Tnfrsf11a (TNF receptor superfamily member 11A)
- Dpysl2 (dihydropyrimidinase-like 2)
- Slc36a2 (solute carrier family 36 member 2)
- P2ry2 (purinergic receptor P2Y2)
- Ptger2 (prostaglandin E receptor 2)
- Ptgs2 (prostaglandin-endoperoxide synthase 2)
- Pla2g4a (phospholipase A2 group 4A)
- Abat (4-aminobutyrate aminotransferase)
- Thbs1 (thrombospondin 1)
- Sstr4 (somatostatin receptor 4)
- Arl6ip5 (ARF like GTPase 6 interacting protein 5)
- Arl6ip1 (ARL6 interacting reticulophagy regulator 1)
- Septin2 (septin 2)
- Cck (cholecystokinin)
- Htr1b (5-hydroxytryptamine receptor 1B)
- Snap25 (synaptosome associated protein 25)
- Irs2 (insulin receptor substrate 2)
- Agt (angiotensinogen)
- Psen1 (presenilin 1)
- Grm7 (glutamate metabotropic receptor 7)
- Agtr2 (angiotensin II receptor, type 2)
- Pla2g3 (phospholipase A2, group III)
- Slc7a5 (solute carrier family 7 member 5)
- Abcb11 (ATP binding cassette subfamily B member 11)
- Ptges (prostaglandin E synthase)
- Erfe (erythroferrone)
- Tnfsf11 (TNF superfamily member 11)
- Eprs1 (glutamyl-prolyl-tRNA synthetase 1)
- Oxt (oxytocin/neurophysin I prepropeptide)
- Syk (spleen associated tyrosine kinase)
- Gabbr1 (gamma-aminobutyric acid type B receptor subunit 1)
- Slc17a8 (solute carrier family 17 member 8)
- Tp53 (tumor protein p53)
- Grm2 (glutamate metabotropic receptor 2)
- Fabp3 (fatty acid binding protein 3)
- Rgs2 (regulator of G-protein signaling 2)
- Stxbp1 (syntaxin binding protein 1)
- Arg1 (arginase 1)
- Homer2 (homer scaffold protein 2)
- Cltrn (collectrin, amino acid transport regulator)
- Mapk9 (mitogen-activated protein kinase 9)
- P2rx7 (purinergic receptor P2X 7)
- Dtnbp1 (dystrobrevin binding protein 1)
- Grm1 (glutamate metabotropic receptor 1)
- Edn1 (endothelin 1)
- Akt2 (AKT serine/threonine kinase 2)
- Pla2g6 (phospholipase A2 group VI)
- Atp5pf (ATP synthase peripheral stalk subunit F6)
- Acsl6 (acyl-CoA synthetase long-chain family member 6)
- Snca (synuclein alpha)
- Itgb1 (integrin subunit beta 1)
- Grik1 (glutamate ionotropic receptor kainate type subunit 1)
- Avpr1b (arginine vasopressin receptor 1B)
- Per2 (period circadian regulator 2)
- Adora2a (adenosine A2a receptor)
- Repin1 (replication initiator 1)
- Pla2r1 (phospholipase A2 receptor 1)
- Ace2 (angiotensin converting enzyme 2)
- Mif (macrophage migration inhibitory factor)
- Acsl1 (acyl-CoA synthetase long-chain family member 1)
- Trh (thyrotropin releasing hormone)
- Slc43a2 (solute carrier family 43 member 2)
- Npy5r (neuropeptide Y receptor Y5)
- Avpr1a (arginine vasopressin receptor 1A)
- Htr1a (5-hydroxytryptamine receptor 1A)
- Trpv4 (transient receptor potential cation channel, subfamily V, member 4)
- Cldn2 (claudin 2)
- Avp (arginine vasopressin)
- Htr6 (5-hydroxytryptamine receptor 6)
- Rab3gap1 (RAB3 GTPase activating protein catalytic subunit 1)
- Fis1 (fission, mitochondrial 1)
- Slc38a2 (solute carrier family 38, member 2)
- Grin2b (glutamate ionotropic receptor NMDA type subunit 2B)
- Htr2c (5-hydroxytryptamine receptor 2C)
- Syt4 (synaptotagmin 4)
- Slc12a2 (solute carrier family 12 member 2)
- Acsl5 (acyl-CoA synthetase long-chain family member 5)
- Nr3c1 (nuclear receptor subfamily 3, group C, member 1)
